Organism: Homo sapiens
Source: Enrichr library Rummagene signatures
Set type: gene sets mined from supplementary tables of open-access papers
Resource: https://rummagene.com/

Labelled up (142):
YWHAZ, CXCL3, CXCL1, SPRR3, S100A7A, CCNB1, MMP1, PSG3, KPNA2, PSG6, KIF11, TDO2, KRT24, KIF14, UBA6, SMC4, HIF1A, KRT6C, CEP55, TPX2, ITGA6, AIM2, CDC20, STAT1, COL4A1,
AKR1B15, GALNT6, CDC25B, SERPINB13, IL1A, ANXA1, IL36G, PNP, S100A8, PLOD2, PITX1, CDH3, NUSAP1, MMP9, DEFB103B, FABP5, GBP2, DEFB103A, DSC2, PSG7, SLC7A5, IFI44, TMPRSS11D, UPP1, S100A7,
GBP1, LCN2, PSG8, ID1, KRT6B, SRGN, GBP3, GJB6, PTHLH, CDK1, SPRR1B, CKS2, SERPINB4, NETO2, CARHSP1, MMP3, PBK, ISG15, CEACAM5, TOP2A, SPINK6, MELK, SERPINB3, PLAUR, S100A9,
S100A7P3, SPRR2E, CXCL11, KIF23, PLAU, SPRR2A, PLSCR1, CDKN3, MX2, MYO1B, MPZL2, CDKN2A, PDPN, SLPI, BST2, SPP1, KRT16, CXCL10, DEFB4B, MMP10, BMAL2, CENPE, PSG4, KYNU, ODC1,
NRIP1, CLCA2, SPRR2G, CXCL9, OAS2, LYN, CEACAM7, KRT6A, CEACAM1, PSG1, DSG3, TNC, SAT1, CCNA2, RSAD2, SPRR2B, CEACAM6, RHCG, CXCL2, PSG9, NDC80, CD24, SPRR2D, GJB2, PRKDC,
SERPINB1, CXCL13, SERPINE1, SPRR2F, SLC2A1, LAMC2, HSPH1, MMP12, AKR1B10, MX1, ECT2, DEFB4A, FABP5P3, FLRT3, ASPM, KIF20A, RRM2

Gene list: PMC9035872-DataSheet 4.xlsx-UP Meta Analysis-Upregulated Genes
Study: PMC9035872
